GO term: regulation of hormone levels
Species: Homo sapiens
Database: Gene Ontology annotations
Description: Any process that modulates the levels of hormone within an organism or a tissue. A hormone is any substance formed in very small amounts in one specialized organ or group of cells and carried (sometimes in the bloodstream) to another organ or group of cells in the same organism, upon which it has a specific regulatory action.
Identifier: GO:0010817
Parent terms: is a regulation of biological quality
Child terms with annotated genes: regulation of angiotensin levels in blood (13); hormone transport (72); regulation of hormone metabolic process (35); hormone metabolic process (196); regulation of hormone secretion (243)
Aspect: biological process
Further genes annotated only to more specific terms: 499
Evidence codes: IEA electronic annotation; ISS sequence or structural similarity

Genes annotated directly (4):
- SOX8 (SRY-box transcription factor 8): involved in, ISS
- SLC39A14 (solute carrier family 39 member 14): acts upstream of, ISS
- SIN3A (SIN3 transcription regulator family member A): involved in, IEA
- RDH10 (retinol dehydrogenase 10): involved in, IEA
